Relations of Homo sapiens PP2D1 in MSigDB transcription factor motif sets, through Pathway Commons

PP2D1 has its expression controlled by FOXO4.